# ZNF227

Organism: Homo sapiens
Source: miEAA, NPInter precursor

microRNAs (3):
- hsa-mir-24-1
- hsa-mir-30c-1
- hsa-mir-150
